# POMIFERIN

Organism: Homo sapiens
Source: Probes & Drugs

Targets (31):
- ALDH1A1 (aldehyde dehydrogenase 1 family member A1): biochemical pActivity 4.4
- ALOX15 (arachidonate 15-lipoxygenase): biochemical pActivity 5.15
- CASP7 (caspase 7): biochemical pActivity 4.4
- CYP2C19 (cytochrome P450 family 2 subfamily C member 19): biochemical pActivity 5.7
- CYP2C9 (cytochrome P450 family 2 subfamily C member 9): biochemical pActivity 5.5
- CYP3A4 (cytochrome P450 family 3 subfamily A member 4): biochemical pActivity 4.5
- HDAC1 (histone deacetylase 1): cellular pActivity 5.98
- HDAC10 (histone deacetylase 10): cellular pActivity 5.98
- HDAC11 (histone deacetylase 11): cellular pActivity 5.98
- HDAC2 (histone deacetylase 2): cellular pActivity 5.98
- HDAC3 (histone deacetylase 3): cellular pActivity 5.98
- HDAC4 (histone deacetylase 4): cellular pActivity 5.98
- HDAC5 (histone deacetylase 5): cellular pActivity 5.98
- HDAC6 (histone deacetylase 6): cellular pActivity 5.98
- HDAC7 (histone deacetylase 7): cellular pActivity 5.98
- HDAC8 (histone deacetylase 8): cellular pActivity 5.98
- HDAC9 (histone deacetylase 9): cellular pActivity 5.98
- HIF1A (hypoxia inducible factor 1 subunit alpha): biochemical pActivity 5.4
- HSP90AA1 (heat shock protein 90 alpha family class A member 1): biochemical pActivity 4.88
- KDM4E (lysine demethylase 4E): biochemical pActivity 4.4
- KMT2A (lysine methyltransferase 2A): biochemical pActivity 5.0
- LEF: biochemical pActivity 5.5
- MAPK1 (mitogen-activated protein kinase 1): biochemical pActivity 4.72
- MAPT (microtubule associated protein tau): biochemical pActivity 4.9
- MEN1 (menin 1): biochemical pActivity 5.0
- PF3D7_1443900: biochemical pActivity 5.06
- REP: biochemical pActivity 5.49
- RORC (RAR related orphan receptor C): biochemical pActivity 4.55
- SCARB1 (scavenger receptor class B member 1): biochemical pActivity 6.09
- TP53 (tumor protein p53): biochemical pActivity 4.5
- USP2 (ubiquitin specific peptidase 2): biochemical pActivity 5.0
